Organism: Candida dubliniensis CD36
Source: Gene Ontology annotations
Aspect: biological process
Evidence codes: IEA electronic annotation

Genes annotated directly: acts upstream of or within, IEA (4):
- CD36_18990 (gluconokinase)
- GND1 (phosphogluconate dehydrogenase (decarboxylating))
- GPM2 (Gpm2p)
- GLK4 (Glk4p)

Further genes annotated to more specific terms (2):
- CDC19 (pyruvate kinase)
- TPI1 (triose-phosphate isomerase)

GO term: glycolytic process
The chemical reactions and pathways resulting in the breakdown of a carbohydrate into pyruvate, with the concomitant production of a small amount of ATP and the reduction of NAD(P) to NAD(P)H. Glycolysis begins with the metabolism of a carbohydrate to generate products that can enter the pathway and ends with the production of pyruvate. Pyruvate may be converted to acetyl-coenzyme A, ethanol, lactate, or other small molecules.
Identifier: GO:0006096
Parent terms: is a pyruvate metabolic process; is a generation of precursor metabolites and energy; is a carbohydrate catabolic process; is a pyridine nucleotide catabolic process; is a ADP catabolic process; is a ATP metabolic process; is a nicotinamide nucleotide metabolic process; part of aerobic respiration
Child terms with annotated genes: glycolytic process through fructose-6-phosphate (2)
